Gene set: PMC8814143-41419 2022 4530 MOESM11 ESM.xlsx-up Colorectal CSCs Vs Bulk cell-Unnamed 1
Species: Homo sapiens
Database: Enrichr library Rummagene signatures
Study: PMC8814143
Set type: gene sets mined from supplementary tables of open-access papers
Resource: https://rummagene.com/

Labelled up (1784):
ZNF609 LAYN IP6K2 DPT CHD6 CIC IL17F APOA5 UBFD1 NAT10 ANO4 MAP3K3 GLIS3 PTCD2 SNRNP35 EHMT2 RGS19 MED15 GPR158 USP10 CNOT4 RPUSD2 TICAM1 LRP5 PTPRJ
ZMPSTE24 ZFYVE28 L1CAM LARP1 CELF1 EDDM3B PPP1R18 GPR68 PGM3 MYH14 FCRL2 CYP2A6 CLDN19 TMEM216 MUC4 SLC25A28 PRH2 B3GNT3 STOM NKX2-4 CNGB1 SARAF AAMP CIBAR2 APOB
SPATA18 MRPL15 IDH3A SLFN12L LAMA5 SSC5D DMRTC2 TMEM74 VCAN UQCR11 ZNF212 OR10G9 NOXO1 DMTN TANGO2 DGCR6 PIGS FXYD6 KCTD21 SRM WDSUB1 BRME1 GPD1 ZNF286B FGFBP1
KLHL12 PLA2G15 FGF17 ZSCAN5A ITPA MRPS34 IRF6 ABCC6 ZNF286A ETFA SHOX2 KIAA1671 ARHGAP4 TSSK3 BABAM2 PREP OR7G3 ZSCAN5B GDPD5 INO80 CUEDC1 FAM78A ITGAX LAMB1 PRDM11
CHD3 BAG5 DNAAF9 WDR47 SPHK2 CES1P1 PHF12 R3HCC1 SRC ITGA7 IL17RC ACAP3 TBCB F10 NR1I2 EPHB1 KRTAP1-5 PCM1 KLHDC8A PIP4K2A XPNPEP2 PSMD2 TGIF2LX TMEM18 ABHD11
TP53I11 SNED1 ROGDI CCRL2 SPRR3 MOK RBM7 NGLY1 COX7A2 CDK20 BRD2 PYGB ARMC5 EDDM3A CLCN7 FGF22 SLC35F6 TSACC SCTR RBM17 RBMXL2 FLNB FEZ1 DNMT3A NGRN
RPS16 MC4R SERPING1 PMF1 OR5AS1 ZNF395 SLC39A8 SPATA17 ALDH5A1 LARGE1 PABPC4 ANKRD27 NCKAP5 TAGLN2 DMAC2 XKRX LDB1 RCOR2 PRB1 KAT7 SPINT1 TSC2 MROH7 TAPT1 KLK4
DUOX2 TMEM144 NEU4 TMEM270 SLC25A22 TSHR LOXL3 CEACAM5 MGAM2 MYH11 ABCG4 TRIM21 RAD52 NSRP1 CEACAM6 PKN1 RSRC1 MRPL43 ZC3H4 FAM110B PWWP3A MTMR11 SLC5A9 DDX11L8 ARFIP2
ATXN7L1 EFEMP2 PPP5C FAM222A TMEM250 ZNRF4 STKLD1 DDX39B CHRNB2 MSH5 FMNL1 API5 ATP7B SACK1E PPP6R3 RBPMS PRICKLE3 TMEM268 ZFP28 RPS27A LILRA6 KCTD3 UBE2Z SOX21 FOXN3
MMS19 ARRDC2 UBE2M HHATL FOXD2 DNAH14 DLG1 UBAC2 FANCM OBSCN SDSL ACAD10 CSNK1E G0S2 CC2D1B ZFYVE27 KLF12 TTLL3 SLC3A1 TMEM98 SAMD12 PTPRB COX4I1 FAM161A INTS15
CSH2 LILRA3 NCALD EHBP1 TNIP2 PTK2 APBA2 CCDC178 STARD3 COPZ1 CIZ1 SEMA4G OR1I1 ZDHHC4 PLEK2 CDC16 FBXW10 AZIN2 MUS81 GALNT17 BCL6 ZNF592 ST8SIA1 IRX5 EPAS1
ATOH7 DLGAP4 TMEM170B PHKG1 LRCH4 TSPAN18 ZFP64 CRYBG2 PCNX2 TOR1A STK11IP CLU CYB561A3 H4C4 LPCAT4 SLC8B1 SLC11A2 TIMMDC1 PSG4 COPZ2 MAP2K7 EXOC6B NKAIN1 SELENOV NUTM2D
MRPL28 PTPRU KRT8 NUTM2G ING5 H4C3 ADM PRMT7 ZEB2 H4C6 CHD8 LRP6 FAM181A DNAJB14 CAD SLC25A48 PITPNM1 NAP1L1 XPO6 ZBTB4 RET HECTD1 WHR1 ADAM28 TOP3A
SLC1A6 PFAS TMEM139 FAM167B COX11 DENND1C POLR3C CFAP65 TRPV3 REEP2 SEMA4A GCDH OTOL1 MYO7A KRIT1 KLK10 NOL3 CRYAB PHAF1 RFC1 SLC10A1 QTMAN ACCS NLRP10 SMARCA4
FBN1 PIAS4 BACE1 ACTL6A IFT122 NTRK1 STK32A DPY19L3 CAPZB TMEM218 PROM1 SIRT2 BRCA2 MAGI1 TATDN3 CKB ACTL7B CNN1 LYPD3 CHPF WDR81 DYNLRB1 SORCS2 CCDC80 PDGFA
PLEKHG1 ETFDH ABCF2 FMO3 PRAM1 LHFPL4 R3HDM1 MXI1 PDE1A GSE1 HACL2 FOXE1 DEPDC5 SCAMP3 CIRBP SEMA6D CCKBR SEC24C TSPAN13 GHDC MICALL1 PIN1 ETS1 KIF13A COL3A1
GRM2 ATM BCAS3 NTM ZC3H7A DPM2 TAC4 DEAF1 H4C8 HPN CD33 RPS25 MAGEA6 NFKBIE ALDH1L2 ENTPD2 IQGAP2 RPL30 OSBPL2 PKD1 LIPM DFFA CA4 CDK5RAP2 SLC1A3
PRSS21 EBF1 CLDN4 MLXIPL OR11A1 SLC4A2 DNAJB8 H4C13 SPI1 CLXN FOXB2 PET100 ADGRG3 PLXNB1 MS4A6A SLIRP TNFRSF10A KRTAP11-1 ICAM1 EPB41L3 PPP4R1 DPH2 DAXX MPPE1 UQCRQ
OR1C1 ZNF703 SLC12A4 PHF8 DHRS2 RGMA HNRNPL KIF19 SLC7A9 ITGAM PRDM1 SLC26A9 MST1 EPN2 FCRL1 SRGAP3 PIP5KL1 AP1M1 ALG2 MUC21 MS4A14 NAF1 ARHGAP27 OR10C1 TMEM9
AGER CD59 SFXN3 GSK3B FAM47B FGFR4 HGSNAT CCDC159 IDS RASGRP2 WIPI2 MKNK1 SNX11 CCDC30 TSHZ3 HIF1AN SEMG1 PLAGL2 KDM3B TNFRSF10D COL7A1 VSTM2L CD38 CELSR1 FAM124A
FGGY ZNF394 DAGLB NGEF AKAP1 WIPI1 NME6 ARHGEF15 LTBP4 SSH1 DENND2B KRT28 PPP1R8 HLA-DRB1 VPS35 PLXNA2 ZNF160 SLC16A9 GPR150 MTMR3 ATP6AP1 KCNC1 CD9 C4B_2 FBXO48
SLC25A45 KCNJ4 ADAM11 OR8D4 CYSRT1 PCDHB12 LMO3 EEIG1 ELOVL7 SMCP ABHD12B CETN3 KAT14 SLC26A11 RAB12 NDE1 GPR137 PTPRS TECR DDR1 FAM47DP ALDH3B1 OSBP SFI1 MYO9B
ANAPC2 KEAP1 HBD OLFM1 NISCH SIGIRR OGFOD2 TMEM213 SCARF1 SIX1 MILR1 VPS51 RBM39 HERC6 FUZ PNPLA7 SEC61A1 MIEN1 EYA3 TSPYL2 DVL2 SPTBN4 PIK3AP1 KREMEN1 SPAG7
CSHL1 ISOC2 FBXW10B CNMD PHF11 BCL7B CD180 ZNF672 LSM4 CSNK1D NTHL1 TRPA1 AURKAIP1 RIOK3 PPP1R42 SHCBP1 SELENOF PSG8 H4C2 OR10G4 H4C5 GH2 ARPP19 USP36 CD22
HMGCL TEDC1 KCNAB2 ECHDC2 ITGB7 OR10W1 DRC4 FECH RPS6KA2 LNPEP RNF220 ADGRE5 FRMPD2 KCTD2 NMNAT2 ZNF235 SMAD1 SLC60A1 NR3C1 OGG1 PKDCC BMP2 RNF5 FBXL8 NRP2
SIGMAR1 HID1 KCNS3 SMPD1 DDX11 ARPP21 IGLL5 PCBP1 NRG2 USP44 STX1B TNK2 H4C1 RHOV PRDM4 SNX21 NASP ENHO PLCB2 MFGE8 PRND FBXL15 NABP1 MESP1 BOLA3
MAP2K3 PLD1 ECHDC1 KXD1 SLC5A2 SLC12A9 ALAD MTCL1 OTX1 TBX1 KRTAP1-1 EPHA4 HYAL1 PLCD3 PDZRN3 IL17RA SUSD4 TMEM94 SLC35D2 ZNF251 RASGEF1C VTI1A ZNF347 DHX30 FAM220A
ZNF407 PARP6 PDK2 SYT9 ANXA9 GOLM1 DHDDS IVL FUT2 GNAI2 DUSP22 ATP5MC1 GPR160 IL2RA DUS1L SLFN12 KANK4 CRYZ ASRGL1 RGSL1 BAIAP3 FAM13C KCTD11 GALM TGFBR3
GNA11 RIC8A HSPD1 NSF CA5A PMP22 DUOX1 ZSWIM8 PHACTR4 JOSD1 FADS1 SLC35F1 PLCH2 FADD SH2D2A NXPE4 GGCX IL15RA PLCZ1 CASP4 ATP6V1G1 NCK2 TMEM161B BICD1 SEMA6C
CLBA1 PRUNE2 CCDC68 RHOT2 RAPGEF3 DNASE1L2 EGFLAM FAM47A ITGA9 PIGQ PGRMC2 RMC1 LTF SEPTIN9 WDR90 OR10T2 TACR1 VPS26C LUC7L GTPBP2 WDR18 KLHL17 KCNK4 PRSS22 FOSL2
MAGEA3 IVD ACTR10 PCDHB11 SLC6A13 RNF145 MAP3K19 OR2V2 MAPK8IP3 SLC13A3 FCGR3B CYP2A13 NBEAL2 UBR7 TRPT1 STYXL1 BCL2L14 SELENOW RHBDD2 DBN1 ADGRG5 ARHGAP21 B4GALNT1 MAGEA11 NDUFS3
CR1L ZAP70 TNNT1 CRTC1 MTERF2 GORASP1 AGBL2 NOS3 MS4A1 NTRK3 MINDY2 PRB3 SH3BP5 OTUB1 DECR1 VSIG1 TNFRSF10C FAM131B POLR1F WDR13 GBP4 CTDP1 RASGRP3 SCN2B TNXB
USP13 CBFB TM7SF2 LILRB2 CCDC92 MRFAP1L1 SLC35A3 UGT3A1 PLPPR3 CDC42 HAL SCPEP1 KCNMA1 OR9G1 SMAGP SAMD14 IL17D NUTM2E SEMG2 CAMK2G SACK1D DACT1 TNFAIP8 ZSCAN5C TUBB2A
GRIK4 ZNF274 TMEM254 NDRG1 GNB1L FEV RPL18 SDR16C5 SUPT6H ASCC3 SYMPK ZNF524 PLOD1 CEACAM1 WNT2B EHBP1L1 FOXA3 ZNF521 PITHD1 GGN GON4L LCAT TPM2 RNF130 TMCO6
ADGRB2 HSF4 OSBP2 TMC4 PFN2 DBNDD1 LCE1B FIBIN TCOF1 PAK1 ITGA6 PSMA3 CP IMPA1 RSPH10B2 CC2D1A MKRN1 NAGK ARAP2 RNF44 USH1C SYT5 GALR1 PPP1R15A RUFY3
TMEM205 SLC50A1 MSRA ABCB4 UBE3D OR10H5 RSRC2 MYL12A MAP4 KPTN INSYN1 HNRNPUL2 MRFAP1 KCNA7 GH1 ARHGAP9 CCDC180 CST9L ADA DNPEP MAGEA9B SMPD3 HPS1 ACTL7A OTUD6B
OSBPL9 PIGV BRD8 CBFA2T2 BACE2 ACADVL OR6N1 SERPINA10 CCSER1 RGS11 MAGEA9 XYLT2 RXFP4 IL19 MKRN4P HMG20A ZC3H12C IL23A CLCC1 LCLAT1 EPHB6 RP1 BCL2L1 ADAMTS6 SOX17
NAT8 CPSF4 LIAS ANKUB1 GCLC TMEM184A ITGB4 MAGEA8 TXNDC2 ZBTB46 GBP1 RXRB NAGLU FAM167A SCRG1 SNCB MTCL2 UGT2B11 AEBP2 IK EMC2 DDX12P DSG1 SETDB2 MS4A6E
MOB3A AMD1 MYCBPAP HEATR4 GPR37 MCF2L CPNE1 RFESD DGCR6L NPC1 FOXO4 HNRNPUL1 ZNF665 OR11H6 MKI67 H4C16 TRHR TAF6 PCYT1B CEP250 FXYD6P3 TCF25 GCKR HIKESHI GOLPH3
CRYM SERPINB9 SYNPO MEI1 KIF1A HRH1 DPP7 SLC4A7 ACY1 ZNF707 COQ6 OR7C2 NAT14 SHROOM3 VARS2 CD160 CFAP107 AGAP3 RSPH10B CSNK2B MCCC2 ABCA2 ANKRD54 MAPKAP1 MDC1
RAB17 OMA1 SERPINA6 RCN2 FERMT3 PIANP HAO2 MTRR STIM2 MYBL2 FAM47C COX7A2P2 SH3YL1 LCE1E UQCRC2 SIMC1 DENND4C PRKRIP1 MRPS10 PELP1 MYT1L ACOT11 CAND2 SRRM2 RRP12
SLC15A1 CLIP3 AGAP1 KLK11 LPL RPH3AL SEMA6B FHIP2B GPX7 CEP170 KCNN1 GPSM2 C4B SYNE2 CCDC28B EPS8L3 SLC35E2A PIK3C3 SPEG CFAP57 TRAK2 VAT1 TNNC1 OSBPL8 SLCO2A1
COXFA4L2 OR7C1 NCOA3 GPT2 GPR20 PRH1 ZNF384 METTL2B DNAH9 ST6GALNAC6 SEMA4D ISCA1 ATCAY RSPO1 CIITA PIEZO2 NHERF2 TPMT PNPLA6 PIERCE1 ST3GAL4 GALE ZNF575 SH3BP1 OCEL1
TBL2 CTDSPL2 EARS2 DEFB129 CALHM3 IQSEC1 MTA2 ANKH RPL23 ATF7IP FCGR3A SRD5A1 RALA PRB2 SYF2 NMUR1 MGST3 PAX1 BACH2 KATNBL1 PGLYRP1 FIZ1 OR10Z1 SSB LILRA2
HEPACAM GALT RGS12 RFX5 CYP2A7 RIBC2 ABCC8 STK35 TNNT3 ZCCHC14 CR1 TBKBP1 LILRA1 TNFRSF12A B4GALT2 ALG9 SNRNP200 TENM4 KIF2C COQ10B ZNF692 NR2C2 PDE4DIP MTFR1 TM4SF1
RFX2 AREL1 ROBO2 GBP2 SLC35F4 ABHD17A CLDN12 LY6D TKFC WEE1 NUTM2F SLC25A3 MYO1D FGF4 GNG13 TSSK1A CCNL2 TAF1C HLA-DRB5 NFATC1 SST BTN2A1 FRMPD2B IL4R DIPK2A
KHNYN BTD OSGIN1 ANKRD28 IL1RAPL2 ADSS1 IL3 ERGIC3 CSNK1G2 HEMGN TMEM229A FBH1 SMDT1 ARHGAP26 CD84 TRIOBP NOD2 SERPINE2 MEGF11 EIF4B CCDC14 PROC POLR3H CYLD PRSS27
ELK3 CARF KLHL6 SGSM2 MICALL2 SCAMP2 CD200 OPTN CCDC124 SHISAL1 GFY CEP170B OR10H2 DPP8 DDX55 SERPINF1 ATXN2L ZIC5 LAMTOR2 CD3E HS6ST3 CCK THOC5 RASL11B HECTD3
HAND1 LLGL2 TYRO3 SLC22A1 CUX1 CNKSR3 KCNG1 TALDO1 ABHD6 MYG1 PTP4A3 THEMIS2 CCHCR1 CCR7 ITFG2 FAM174C SV2B OTX2 RBM33 SNTA1 ARL4A IRF5 FBXO38 D2HGDH MESD
GAS2L1 ABLIM3 RGL2 MAGI3 OR2AT4 ARHGAP5 PSMB2 NECTIN3 ZPR1 SLC37A1 PDHX CIRSR PBXIP1 GDF3 GARIN5A CROCC MYH3 GSTCD NOL6 LILRB5 TPTEP2-CSNK1E RB1 CST9LP1 IGSF9 STK32B
SHF IGF1R FAT4 PRR11 MAGEA10 LMO2 SLC38A1 H4C12 HLA-DRB4 GFRA1 WDR1 SULT2B1 BCO2 PRB4 OTP C4A TMEM119 DROSHA CTSH OR10H1 PNRC2 SLC40A1 FUT2BP GFPT2 TRIM47
ESX1 SLC25A1 CCDC13 MYT1 ZNF236 SLC6A1 COTL1 FAM220BP UGT2B28 F7 BSCL2 LCE1C SLC39A4 CACNB3 PAICS GDA TESC SDK1 FUT1 FASTK PRNP LMBR1L PRKCE TSPAN5 PLEKHG6
SUN2 TFR2 AQP1 PFDN6 CDH20 STYXL2 HS1BP3 STUB1 LRFN3 ZNF853 TLE3 RUNDC3B ACSF2 RFNG SEPTIN2 FZD10 POFUT4 GRHL3 NCBP3 RBM19 CFAP410 RFFL MYO5A UROD UGT2B4
COLEC11 SBSN RSF1 ST3GAL6 COL9A2 VAMP3 TTLL4 FRYL CYBC1 BSDC1 CBLN1 VPS33B TUBA1A CARHSP1 DUSP7 ALDH1A2 FBXO25 DUSP15 UGT2B17 ZC3H12A KNSTRN RHEB SLC25A4 NLRP7 ANO9
KHSRP AS3MT ALKBH3 IHO1 PCGF3 C1QTNF2 MST1L OTOR PRR35 ZNF641 SMUG1 PCBP4 MPRIP WBP2NL GBP3 PCOLCE NUDT22 DOK1 TGIF1 DIXDC1 KLHL30 SUGP2 SKI PORCN CARMIL2
GAA ZFPM2 PKNOX2 CCDC9 LRTM3 PDE8B RALGPS1 H4C9 DNAJC27 DGKZ CAPN5 HMX2 APEH REP15 P3H4 ITGA11 ERBB2 SOCS5 INTS10 DNAJC22 COX7A1 CNKSR1 PRKCH PRPF40B ARHGEF7
TNRC6C MFSD1 NPTN UGT2B10 KLF16 CREB5 WWTR1 ALCAM OSM GDPD4 SPATA3 OXLD1 PSG6 ATP2B4 CYP2S1 ZMIZ2 SIGLEC6 AVPR1B MVD CDK13 NUTM2A NUDT14 ATAT1 ETV2 ZNF365
GYS1 ADAMTSL3 DLGAP1 ASPG RBL2 APBB2 YJU2 JMJD8 GCGR RECQL4 TMEM131 BTN2A2 TPRG1 PTPN7 POLH LILRA4 MYL7 SHISA5 NPY2R ARRB2 NRG1 NLRP2 KAZALD1 SLC19A3 GATA4
NPRL3 TPCN1 WNT4 ADPRH SGSH PSD CDC42EP3 FADS3 CDHR5 UBASH3B ELOF1 AMFR POC1B RASA3 RBM45 SLC27A5 CLRN2 TOM1 TWF1 SCN4B SLC37A3 PRMT5 TERF2 PACSIN1 LMF1
IKBKB FGF20 SUN1 REC8 GBP7 DCAF6 KRTAP1-3 CAMK2B NLRC5 USP7 SPATA2 REPS1 PTAFR S1PR3 REM2 ZSCAN5DP SH3PXD2B WDR73 MAGEA4 HSD17B4 SDC1 BMP1 MKRN3 TMEM106C FOXS1
PNKD SMIM29 FGF11 MOB2 NAT8B DUOXA1 EPN3 LYL1 DYNLRB2 EPS8 SLC9B1 MIB2 LYPLA2 NELFCD WASF2 TBC1D10A TRPM4 P3H1 DTX3 SIL1 USP15 PSG1 TAMALIN WNT10A CSF3
AFG3L2 OR5B21 TNXA OR10Q1 RPAP1 ATG9A PMF1-BGLAP VGF HABP4 KLHL35 CCNC EMID1 RPGRIP1 H4C11 KRTAP1-4 GTPBP3 H4C15 AIDA LSS TRIM17 WNK3 TASL DUSP5 ZP1 SMIM22
DAZAP2 NCOA6 ZFAND6 UGT2B15 NMRK1 GUK1 MOV10L1 CNPY4 CLIP4 FOXN4 RTL6 PIGO YME1L1 S100A10 COG7 ZNF32 NADK2 IL36RN NANOS3 DHPS GPR176 DHRS7B MRPL23 RABAC1 ARHGEF1
ABCB5 LRRC8E LIMD1 CDK16 RCVRN TCAF1 PEX12 MAP1B UGT2B7 GTF3C1 HBB CYP46A1 OGA ZBTB17 TCF7 TMEM52B SARDH HNRNPLL BST1 RACK1 EXTL3 TMEM221 MLPH BTN2A3P ACHE
FAM185A GUSB CEMIP SUFU SHANK2 CES1 PRR32 CSF2RB ZNF362 MCM2 KRT80 SEH1L TMEM178B EGLN3 SLTM CHGA GPRC5C TMEM201 CCDC32 NRXN1 USP14 ZMYND19 IGLL1 CST9 GNAT1
SLC41A3 CCDC12 IDH3B RPS6KA4 ADGRE2 PPFIA3 YJU2B TEX261 S100A8 OR10G8 CEP164 RMP64 LRG1 BRSK2 SLC39A2 SMR3A SEPTIN6 GPS1 SLC13A5 YY1AP1 UGT3A2 FSIP2 ACOXL CSH1 CBX7
LZTR1 TBX4 ERC2 PDXK ABL2 PHYHIP CHID1 PHOSPHO1 CASP5 S100A9 MAPK1IP1L DISP1 SLC51A PSG3 SCN1B TBC1D14 SHLD2 USP40 TRIM54 ZNF516 SRP14 KAZN TSSK1B MAP3K6 SMTNL1
SLC67A1 LOXL2 OTUD1 COL20A1 FOS ARSB AMDHD2 CDK5R2 BUB1B USP5 RASD2 NUTM2B HAUS5 SYTL2 PGLYRP4 TOMM40 ZNF217 INTS12 SIRPD MYL12B SERP2 TNFAIP3 FOSL1 CATSPER4 UBIAD1
ERLIN2 NACA RRBP1 FPGS TRIB1 SALL3 DICER1 COQ10A ZFP41 SLC37A4 FAM193A PLP2 TUBA1C LMBR1 HEMK2 PAX6 ADAMTS16 SLC35E2B NFIA DDC RGR FKBP8 PSG9 LILRB1 TGIF2LY
YBX2 HOXC13 TTC6 METTL2A PDE2A TNFRSF10B CUL4A CHRNA3 NCAPH PEX5 OR1N2 IRX4 TNFRSF13B ATP6V1B2 ELN KIF5C IRGM ALDH4A1 KDM5A NFIX IRF7 ATP1A1 SLC38A7 NXPE3 HLA-DRB3
CLDN6 PRR29 ODAD1 DNAJB5 RHBDD1 COQ3 GNG11 ENTPD5 BEND7 GATA3 SLC35E1 LRRC41 ALDH1L1 ABCF2-H2BK1 CEACAM7 UBE2Q1 PLXDC2 CNTRL ACE WBP2 COL8A2 SLC4A4 RAB4B DEF8 ZNF771
H4C14 SPATA20 PSG7 PRMT1 TANC1 GPX1 SLC7A7 MBD3 PM20D2
